Relations of Homo sapiens GIGYF2 in curated interaction databases, through Pathway Commons

GIGYF2 interacts with ACACA (BioGRID) [PMID 35831314]; ACBD3 (BioGRID) [PMID 35831314]; ACE2 (BioGRID) [PMID 36057605]; AGO2 (BioGRID) [PMID 20696395]; AIRE (BioGRID) [PMID 23443559]; AKR7L (BioGRID) [PMID 33961781]; ANAPC15 (BioGRID) [PMID 33961781]; ANKRD17 (BioGRID) [PMID 29395067]; ANLN (BioGRID) [PMID 33961781]; APC (IntAct/BioGRID) [PMID 20936779]; APEX1 (BioGRID) [PMID 28986522]; ATN1 (BioGRID) [PMID 20696395]; AURKB (BioGRID) [PMID 23443559, 31586073]; BCAR1 (IntAct) [PMID 28007913]; BICD1 (BioGRID) [PMID 28718761]; BIRC3 (BioGRID) [PMID 30948266]; BMI1 (IntAct/BioGRID) [PMID 24457600, 34316702]; BZW1 (BioGRID) [PMID 35831314]; C10orf88 (IntAct/BioGRID) [PMID 28514442]; C1D (BioGRID) [PMID 24981860]; CAD (BioGRID) [PMID 35831314]; CAMSAP2 (IntAct/BioGRID) [PMID 27173435]; CAPRIN1 (BioGRID) [PMID 20696395]; CBY1 (IntAct/BioGRID) [PMID 27173435]; CCDC8 (BioGRID) [PMID 24711643].
GIGYF2 interacts with CCNF (BioGRID) [PMID 36114006]; CD274 (BioGRID) [PMID 36376293]; CD46 (IntAct/BioGRID) [PMID 30021884]; CDC25C (IntAct/BioGRID) [PMID 27173435]; CDH1 (BioGRID) [PMID 25468996]; CDKN1A (BioGRID) [PMID 23443559]; CEP250 (BioGRID) [PMID 23443559]; CEP57 (BioGRID) [PMID 23443559]; CEP76 (BioGRID) [PMID 23443559]; CFTR (IntAct) [PMID 36012204]; CGN (IntAct/BioGRID) [PMID 27173435]; CHD4 (BioGRID) [PMID 35831314]; CIAO2A (BioGRID) [PMID 33961781]; CNOT9 (BioGRID) [PMID 20878056, 29395067]; CPEB1 (IntAct/BioGRID) [PMID 35140242]; CRYAA (BioGRID) [PMID 24453475]; CSAG2 (IntAct) [PMID 32761762]; CSAG3 (IntAct) [PMID 32761762]; CUL4B (BioGRID) [PMID 30945288]; CYLD (BioGRID) [PMID 31762063]; D2HGDH (BioGRID) [PMID 33961781]; DCLK1 (IntAct/BioGRID) [PMID 27173435]; DDOST (BioGRID) [PMID 35271311]; DDX20 (BioGRID) [PMID 20696395]; DENND1A (IntAct/BioGRID) [PMID 27173435].
GIGYF2 interacts with DENND4C (IntAct/BioGRID) [PMID 27173435]; DICER1 (IntAct) [PMID 21858095]; DIPK2A (IntAct) [PMID 29666759]; DIS3L (IntAct/BioGRID) [PMID 20531386, 24981860, 26496610]; DOT1L (BioGRID) [PMID 35850772]; DUSP16 (BioGRID) [PMID 33961781]; DYRK2 (IntAct/BioGRID) [PMID 32707033]; ECT2 (BioGRID) [PMID 31586073]; EFTUD2 (BioGRID) [PMID 28515276]; EGFR (BioGRID) [PMID 28065597]; EGLN3 (BioGRID) [PMID 26972000]; EIF4A2 (IntAct) [PMID 17353931]; EIF4E (IntAct) [PMID 28698298]; EIF4E2 (IntAct/BioGRID) [PMID 22751931, 24981860, 27173435, 28514442, 28698298, 30917308 and 3 more]; EIF4G1 (BioGRID) [PMID 35831314]; ELAVL1 (BioGRID) [PMID 20696395]; EMD (BioGRID) [PMID 23443559]; EML4 (BioGRID) [PMID 35831314]; EPB41L5 (BioGRID) [PMID 33961781]; EXOSC1 (BioGRID) [PMID 24981860]; EXOSC10 (BioGRID) [PMID 24981860]; EXOSC2 (BioGRID) [PMID 24981860]; EXOSC3 (IntAct/BioGRID) [PMID 24981860]; EXOSC4 (IntAct/BioGRID) [PMID 24981860]; EXOSC5 (IntAct/BioGRID) [PMID 24981860, 33961781].
GIGYF2 interacts with EXOSC6 (BioGRID) [PMID 24981860]; EXOSC7 (BioGRID) [PMID 24981860, 26186194]; EXOSC8 (BioGRID) [PMID 24981860]; EXOSC9 (BioGRID) [PMID 24981860]; FBP1 (BioGRID) [PMID 32041737]; FBXO32 (BioGRID) [PMID 33462405]; FBXW7 (BioGRID) [PMID 33658012]; FOXO1 (BioGRID) [PMID 36964488]; FXR1 (BioGRID) [PMID 20696395]; G3BP1 (BioGRID) [PMID 20696395]; GAPVD1 (BioGRID) [PMID 35831314]; GBF1 (BioGRID) [PMID 31519766]; GEMIN4 (BioGRID) [PMID 20696395]; GIGYF1 (IntAct/BioGRID) [PMID 27173435, 33961781]; GLDC (BioGRID) [PMID 34244482]; GRB10 (BioGRID/HPRD) [PMID 12771153, 16037382, 20878056]; GRB14 (BioGRID) [PMID 16037382]; GRB7 (BioGRID) [PMID 16037382]; HBS1L (BioGRID) [PMID 24981860]; HDAC1 (BioGRID) [PMID 34709266]; HDAC4 (IntAct/BioGRID) [PMID 27173435]; HSF1 (BioGRID) [PMID 36339263]; HSP90AA1 (IntAct/BioGRID) [PMID 21360678]; HUWE1 (BioGRID) [PMID 25147182]; INPP5E (IntAct/BioGRID) [PMID 27173435].
GIGYF2 interacts with KBTBD4 (BioGRID) [PMID 33417871]; KCNK3 (IntAct) [PMID 36012204]; KCTD3 (IntAct/BioGRID) [PMID 27173435]; KDM1A (BioGRID) [PMID 34709266]; KIF13B (IntAct/BioGRID) [PMID 27173435]; KIF1C (IntAct/BioGRID) [PMID 27173435]; KIF20A (BioGRID) [PMID 31586073]; KSR1 (IntAct/BioGRID) [PMID 27173435]; LGALS3BP (BioGRID) [PMID 23443559]; LGR4 (BioGRID) [PMID 24639526]; LIMA1 (IntAct/BioGRID) [PMID 27173435]; LINC02910 (BioGRID) [PMID 33961781]; LPIN3 (IntAct/BioGRID) [PMID 27173435]; LRFN1 (IntAct/BioGRID) [PMID 27173435]; LRRC59 (BioGRID) [PMID 32788342]; LRRK2 (IntAct) [PMID 31046837]; MAB21L2 (BioGRID) [PMID 33961781]; MAGED2 (BioGRID) [PMID 23443559]; MAGEL2 (BioGRID) [PMID 34265304]; MAGI1 (IntAct/BioGRID) [PMID 27173435]; MAP3K21 (IntAct/BioGRID) [PMID 27173435]; MAPKAP1 (IntAct/BioGRID) [PMID 27173435]; MAPRE1 (BioGRID) [PMID 35271311]; MAST3 (IntAct/BioGRID) [PMID 27173435]; MCM2 (BioGRID) [PMID 25963833].
GIGYF2 interacts with MEN1 (BioGRID) [PMID 35850772]; MEX3C (BioGRID) [PMID 26471122]; MIB1 (BioGRID) [PMID 31462741]; MICU2 (BioGRID) [PMID 33961781]; MIF (BioGRID) [PMID 35271311]; MPHOSPH6 (BioGRID) [PMID 24981860]; MRM1 (BioGRID) [PMID 33961781]; MRPL12 (IntAct/BioGRID) [PMID 28514442, 33961781]; MTA2 (BioGRID) [PMID 35831314]; MTREX (BioGRID) [PMID 24981860]; MYC (IntAct) [PMID 20195357]; MYH9 (BioGRID) [PMID 35831314]; NAA40 (BioGRID) [PMID 33916271]; NADK (IntAct/BioGRID) [PMID 27173435]; NAV1 (IntAct/BioGRID) [PMID 27173435]; NBEAL2 (IntAct) [PMID 29187380]; NCAPH2 (IntAct/BioGRID) [PMID 28514442]; NDN (IntAct/BioGRID) [PMID 32529326]; NEUROG3 (BioGRID) [PMID 33961781]; NF1 (IntAct/BioGRID) [PMID 27173435]; NIN (BioGRID) [PMID 28718761]; NINL (IntAct/BioGRID) [PMID 26638075, 28718761]; NPAS1 (BioGRID) [PMID 33961781]; NTRK1 (BioGRID) [PMID 25921289]; OPTN (BioGRID) [PMID 31723608].
GIGYF2 interacts with OSBPL6 (IntAct/BioGRID) [PMID 27173435]; OST4 (BioGRID) [PMID 35271311]; OTUB1 (IntAct) [PMID 26752685]; PABPC1 (BioGRID) [PMID 20696395]; PCBP1 (BioGRID) [PMID 35102251]; PCK1 (BioGRID) [PMID 21726808]; PHB1 (BioGRID) [PMID 27025967]; PHF21A (BioGRID) [PMID 34709266]; PHLDB2 (IntAct/BioGRID) [PMID 27173435]; PHLPP1 (BioGRID) [PMID 33397691]; PIP (BioGRID) [PMID 33961781]; PLEKHA4 (BioGRID) [PMID 31091453]; PLEKHA7 (IntAct/BioGRID) [PMID 27173435]; PNMA2 (BioGRID) [PMID 33961781]; PPARG (BioGRID) [PMID 30699358]; PPM1H (IntAct/BioGRID) [PMID 27173435]; PPP2R2A (BioGRID) [PMID 35831314]; PRKAR2A (BioGRID) [PMID 35831314]; PRKD2 (BioGRID) [PMID 30652415]; PRMT1 (BioGRID) [PMID 34728620, 35831314]; PRPF6 (BioGRID) [PMID 20696395]; PRPF8 (BioGRID) [PMID 20696395]; PTPN13 (IntAct/BioGRID) [PMID 27173435]; PYHIN1 (BioGRID) [PMID 28077445]; RALGPS2 (IntAct/BioGRID) [PMID 27173435].
GIGYF2 interacts with RASAL2 (IntAct/BioGRID) [PMID 27173435]; RBM12 (IntAct/HPRD) [PMID 16120600]; RBM7 (BioGRID) [PMID 24981860]; RC3H2 (BioGRID) [PMID 30209976]; RCOR1 (BioGRID) [PMID 34709266]; RFX5 (IntAct/BioGRID) [PMID 26496610]; RICTOR (BioGRID) [PMID 35973513]; RIGI (BioGRID) [PMID 32513696]; RNF113A (BioGRID) [PMID 35819319]; RNF214 (BioGRID) [PMID 29395067]; RNF43 (BioGRID) [PMID 34702444]; RPL22L1 (IntAct) [PMID 33053355]; RPS11 (BioGRID) [PMID 35271311]; RPS20 (BioGRID) [PMID 34079125]; RTKN (IntAct/BioGRID) [PMID 27173435]; RUFY1 (BioGRID) [PMID 36282215]; SCYL1 (IntAct/BioGRID) [PMID 32707033]; SERBP1 (BioGRID) [PMID 34079125]; SF3B2 (BioGRID) [PMID 20696395, 35831314]; SH3PXD2A (IntAct/BioGRID) [PMID 27173435]; SH3RF3 (IntAct/BioGRID) [PMID 27173435]; SIPA1L1 (IntAct/BioGRID) [PMID 27173435]; SIRT7 (BioGRID) [PMID 22586326]; SMC2 (BioGRID) [PMID 35831314]; SMN1 (BioGRID) [PMID 20696395].
GIGYF2 interacts with SMN2 (BioGRID) [PMID 20696395]; SNRPB (IntAct/HPRD) [PMID 16120600]; SNRPC (IntAct/BioGRID) [PMID 16120600, 33961781]; SNRPN (IntAct) [PMID 16120600]; SRGAP2 (IntAct/BioGRID) [PMID 27173435]; STAU1 (BioGRID) [PMID 30948266, 36232890]; SULT1C4 (BioGRID) [PMID 33961781]; SWSAP1 (IntAct) [PMID 31665741]; TANC2 (IntAct/BioGRID) [PMID 27173435]; TANK (IntAct/BioGRID) [PMID 30561431]; TARDBP (BioGRID) [PMID 20020773]; TESK2 (IntAct/BioGRID) [PMID 27173435]; TGM1 (BioGRID) [PMID 33961781]; THOP1 (BioGRID) [PMID 24981860]; TIAM1 (IntAct/BioGRID) [PMID 27173435]; TIPARP (BioGRID) [PMID 35439318]; TNIP2 (BioGRID) [PMID 27609421]; TNRC6A (BioGRID) [PMID 29395067]; TNRC6B (BioGRID) [PMID 20696395, 29395067]; TOP2A (BioGRID) [PMID 35271311]; TP53 (BioGRID) [PMID 23443559]; TRIM24 (BioGRID) [PMID 35803934]; TRIM25 (BioGRID) [PMID 29117863]; TRIM31 (BioGRID) [PMID 34650049]; TRIM37 (BioGRID) [PMID 32908313].
GIGYF2 interacts with TRIM67 (BioGRID) [PMID 36215168]; TUBGCP3 (BioGRID) [PMID 23443559]; U2AF1L4 (BioGRID) [PMID 20696395]; U2AF2 (BioGRID) [PMID 20696395]; USP11 (IntAct/BioGRID) [PMID 19615732, 36490346]; USP7 (BioGRID) [PMID 36243803]; VCP (BioGRID) [PMID 23443559]; VIRMA (BioGRID) [PMID 29507755]; WBP11 (IntAct/HPRD) [PMID 16120600]; WDHD1 (BioGRID) [PMID 35831314]; WDR5 (BioGRID) [PMID 35831314]; WDR77 (BioGRID) [PMID 28977470]; WDR83 (IntAct/BioGRID) [PMID 26186194, 28514442]; WWP2 (BioGRID) [PMID 31048545]; XPO1 (BioGRID) [PMID 26673895]; YBX1 (BioGRID) [PMID 20696395]; YWHAB (IntAct/BioGRID) [PMID 24255178, 35271311]; YWHAE (BioGRID) [PMID 35271311]; YWHAG (IntAct/BioGRID) [PMID 28514442, 33961781, 35271311, 36931259]; YWHAH (IntAct/BioGRID) [PMID 28514442, 33961781, 35271311, 36931259]; YWHAZ (IntAct/BioGRID) [PMID 15161933, 35271311]; ZBTB21 (IntAct/BioGRID) [PMID 27173435]; ZC3H7A (BioGRID) [PMID 30995489]; ZCCHC8 (BioGRID) [PMID 24981860]; ZDHHC5 (IntAct) [PMID 31402609].
GIGYF2 interacts with ZFP36 (BioGRID) [PMID 29395067]; ZNF598 (IntAct/BioGRID) [PMID 22751931, 28685749, 30917308, 33053355]; ZNF638 (IntAct/BioGRID) [PMID 27173435]; ZRANB1 (BioGRID) [PMID 35944360].
GIGYF2 is in a complex with DDX6 (IntAct) [PMID 14681455, 28698298, 33053355]; EIF4E2 (IntAct) [PMID 14681455, 28698298, 33053355]; ZNF598 (IntAct) [PMID 14681455, 28698298, 33053355].